nephric duct elongation
Macaca mulatta, Gene Ontology annotations

The process in which the nephric duct grows along its axis. A nephric duct is a tube that drains a primitive kidney.

Identifier: GO:0035849
Parent terms: is a developmental growth involved in morphogenesis; part of nephric duct morphogenesis
Aspect: biological process
Evidence codes: IEA electronic annotation

Genes annotated directly (1):
- LHX1 (LIM homeobox 1): involved in, IEA
